# GOBP_CEREBELLAR_CORTEX_DEVELOPMENT

Organism: Homo sapiens
Source: MSigDB 2026.2.Hs, GO biological process

cerebellar cortex development

Members (31):
- GRID2 (glutamate ionotropic receptor delta type subunit 2)
- COQ8B (coenzyme Q8B)
- FOXP2 (forkhead box P2)
- AGTPBP1 (ATP/GTP binding carboxypeptidase 1)
- NAV2 (neuron navigator 2)
- ATP7A (ATPase copper transporting alpha)
- KNDC1 (kinase non-catalytic C-lobe domain containing 1)
- FAIM2 (Fas apoptotic inhibitory molecule 2)
- LHX1 (LIM homeobox 1)
- HSPA5 (heat shock protein family A (Hsp70) member 5)
- PROX1 (prospero homeobox 1)
- WHRN (whirlin)
- SEZ6L (seizure related 6 homolog like)
- CBLN1 (cerebellin 1 precursor)
- CLP1 (cleavage factor polyribonucleotide kinase subunit 1)
- UQCRQ (ubiquinol-cytochrome c reductase complex III subunit VII)
- TRNP1 (TMF1 regulated nuclear protein 1)
- DLL1 (delta like canonical Notch ligand 1)
- SEZ6 (seizure related 6 homolog)
- OGDH (oxoglutarate dehydrogenase)
- NEUROD2 (neuronal differentiation 2)
- TUBA1A (tubulin alpha 1a)
- CEND1 (cell cycle exit and neuronal differentiation 1)
- ZNF365 (zinc finger protein 365)
- TTBK2 (tau tubulin kinase 2)
- GLI2 (GLI family zinc finger 2)
- NRXN1 (neurexin 1)
- KIF14 (kinesin family member 14)
- MDK (midkine)
- SEZ6L2 (seizure related 6 homolog like 2)
- OPHN1 (oligophrenin 1)

Exact source: GO:0021695
